Organism: Xenopus laevis
Source: Gene Ontology annotations
Aspect: biological process
Evidence codes: IEA electronic annotation; IMP mutant phenotype

Genes annotated directly (3):
- mad2l2.S (mitotic arrest deficient 2 like 2 S homeolog): acts upstream of or within, IMP PMID:11459825
- XB5832479.L: acts upstream of or within, IEA
- XB5832479.S: acts upstream of or within, IEA

GO term: regulation of mitotic cell cycle, embryonic
Any process that modulates the frequency, rate or extent of replication and segregation of genetic material in the embryo.
Identifier: GO:0009794
Synonyms: embryonic mitotic cell cycle modulation; embryonic mitotic cell cycle regulation; modulation of embryonic mitotic cell cycle progression; regulation of embryonic mitotic cell cycle; regulation of embryonic mitotic cell cycle progression; regulation of progression through embryonic mitotic cell cycle
Parent terms: is a regulation of mitotic cell cycle
Regulates: regulates mitotic cell cycle, embryonic
